Grifola frondosa: curated Gene Ontology annotations
Source: UniProt-GOA
Evidence codes: EXP inferred from experiment; IDA direct assay; ISS sequence or structural similarity

extracellular region (cellular component, GO:0005576)
- hgfI (Class I hydrophobin hgfI): located in, EXP PMID:18524922
- hgfII (Class I hydrophobin hgfII): located in, ISS

alpha,alpha-trehalose phosphorylase (configuration-retaining) activity (molecular function, GO:0033832)
- O75003 (Trehalose phosphorylase): enables, EXP PMID:9797287; enables, IDA PMID:9763690

glucose 6-phosphate metabolic process (biological process, GO:0051156)
- O75003: involved in, IDA PMID:9763690

glucose metabolic process (biological process, GO:0006006)
- O75003: involved in, IDA PMID:9763690

trehalose metabolic process (biological process, GO:0005991)
- O75003: involved in, IDA PMID:9763690
